Gene set: mesangial cell
Species: Homo sapiens
Database: Harmonizome dataset TISSUES Curated Tissue Protein Expression Evidence Scores
Description: Cell found within the glomerular lobules of mammalian kidney, where they serve as structural supports, may regulate blood flow, are phagocytic, and may act as accessory cells, presenting antigen in immune responses. (BRENDA Tissue and Enzyme Source Ontology, BTO_0000853)
Set type: tissue
Association: protein-tissue associations by integrating evidence from manual literature curation
Measurement: association by literature curation

Genes (23):
AQP1, ARHGAP5, ARHGEF10L, ATP6AP2, C1orf198, DIAPH3, DOCK7, ELAPOR2, NAA60, OSTC, P2RX5, PEAK1, PGM1, PLAU, SERPINB7, SLC16A4, SLC30A4, SLCO3A1, TRIM46, WDR81, WNT5A, XRN1, ZFHX4
